hypertrophic cardiomyopathy 8
Rattus norvegicus, Alliance of Genome Resources disease annotations

A familial hypertrophic cardiomyopathy that has material basis in homozygous or heterozygous mutation in the MYL3 gene.

Identifier: DOID:0110314
Synonyms: cardiomyopathy, familial hypertrophic, 8; cardiomyopathy hypertrophic mid-left ventricular chamber type 1; CMH8
Parent terms: is a familial hypertrophic cardiomyopathy
Evidence codes: IEA electronic annotation

Associated genes (1):
- Myl3 (myosin light chain 3): implicated via orthology, IEA based on MYL3 (Hsa)
